GO term: oxidoreductase activity, acting on the CH-NH group of donors
Species: Xenopus laevis
Database: Gene Ontology annotations
Description: Catalysis of an oxidation-reduction (redox) reaction in which a CH-NH group acts as a hydrogen or electron donor and reduces a hydrogen or electron acceptor.
Identifier: GO:0016645
Parent terms: is a oxidoreductase activity
Child terms with annotated genes: oxidoreductase activity, acting on the CH-NH group of donors, NAD or NADP as acceptor (17); oxidoreductase activity, acting on the CH-NH group of donors, oxygen as acceptor (3); oxidoreductase activity, acting on the CH-NH group of donors, quinone or similar compound as acceptor (3); oxidoreductase activity, acting on the CH-NH group of donors, flavin as acceptor (2)
Aspect: molecular function
Evidence codes: ISS sequence or structural similarity

Genes annotated directly (1):
- prodh2.L (proline dehydrogenase (oxidase) 2 L homeolog): enables, ISS

Further genes annotated to more specific terms (24):
- qdpr.L (quinoid dihydropteridine reductase L homeolog)
- qdpr.S (quinoid dihydropteridine reductase S homeolog)
- mthfr.S (methylenetetrahydrofolate reductase (NAD(P)H) S homeolog)
- pipox.L (pipecolic acid oxidase L homeolog)
- prodh.L (proline dehydrogenase (oxidase) 1 L homeolog)
- dmgdh.L (dimethylglycine dehydrogenase L homeolog)
- crym.S (crystallin mu S homeolog)
- etfdh.L (electron transfer flavoprotein dehydrogenase L homeolog)
- mthfd2.L (methylenetetrahydrofolate dehydrogenase (NADP+ dependent) 2, methenyltetrahydrofolate cyclohydrolase L homeolog)
- crym.L (crystallin mu L homeolog)
- mthfd1l.L (methylenetetrahydrofolate dehydrogenase (NADP+ dependent) 1 like L homeolog)
- aass.L (aminoadipate-semialdehyde synthase L homeolog)
- sardh.L (sarcosine dehydrogenase L homeolog)
- smox.S (spermine oxidase S homeolog)
- aldh1l1.L (aldehyde dehydrogenase 1 family member L1 L homeolog)
- smox.L (spermine oxidase L homeolog)
- pycr1.L (pyrroline-5-carboxylate reductase family, member 1 L homeolog)
- dhfr.L (dihydrofolate reductase L homeolog)
- pycr3.L (pyrroline-5-carboxylate reductase 3 L homeolog)
- aldh1l2.L (aldehyde dehydrogenase 1 family member L2 L homeolog)
- mthfd2l.S (methylenetetrahydrofolate dehydrogenase (NADP+ dependent) 2 like S homeolog)
- aldh1l2.S (aldehyde dehydrogenase 1 family member L2 S homeolog)
- mthfr.L (methylenetetrahydrofolate reductase (NAD(P)H) L homeolog)
- mthfd1.L (methylenetetrahydrofolate dehydrogenase (NADP+ dependent) 1, methenyltetrahydrofolate cyclohydrolase, formyltetrahydrofolate synthetase L homeolog)
